Organism: Homo sapiens
Source: miEAA, miRWalk GO mature

microRNAs (19):
hsa-let-7b-5p hsa-miR-1-3p hsa-miR-130a-3p hsa-miR-130b-3p hsa-miR-138-5p hsa-miR-146a-5p hsa-miR-150-5p hsa-miR-18a-3p hsa-miR-192-5p hsa-miR-193a-5p hsa-miR-205-5p hsa-miR-20b-5p hsa-miR-215-5p hsa-miR-218-5p hsa-miR-224-5p hsa-miR-26b-5p hsa-miR-27b-3p hsa-miR-335-5p hsa-miR-9-5p

microRNA set: GO0048714 positive regulation of oligodendrocyte differentiation
